Organism: Homo sapiens
Source: Harmonizome dataset HMDB Metabolites of Enzymes
Set type: metabolite
Association: protein-metabolite associations by manual literature curation
Measurement: association by literature curation

Genes (39):
- B3GALT5 (beta-1,3-galactosyltransferase 5)
- B3GNT5 (UDP-GlcNAc:betaGal beta-1,3-N-acetylglucosaminyltransferase 5)
- CD1A (CD1a molecule)
- CD1B (CD1b molecule)
- CD1C (CD1c molecule)
- CD1D (CD1d molecule)
- CD1E (CD1e molecule)
- CPTP (ceramide-1-phosphate transfer protein)
- GBA2 (glucosylceramidase beta 2)
- GBGT1 (globoside alpha-1,3-N-acetylgalactosaminyltransferase 1 (FORS blood group))
- GLTP (glycolipid transfer protein)
- GLTPD2 (glycolipid transfer protein domain containing 2)
- GM2A (ganglioside GM2 activator)
- GPAA1 (glycosylphosphatidylinositol anchor attachment 1)
- LBP (lipopolysaccharide binding protein)
- NPC2 (NPC intracellular cholesterol transporter 2)
- PIGA (phosphatidylinositol glycan anchor biosynthesis class A)
- PIGB (phosphatidylinositol glycan anchor biosynthesis class B)
- PIGC (phosphatidylinositol glycan anchor biosynthesis class C)
- PIGF (phosphatidylinositol glycan anchor biosynthesis class F)
- PIGG (phosphatidylinositol glycan anchor biosynthesis class G (EMM blood group))
- PIGH (phosphatidylinositol glycan anchor biosynthesis class H)
- PIGK (phosphatidylinositol glycan anchor biosynthesis class K)
- PIGL (phosphatidylinositol glycan anchor biosynthesis class L)
- PIGM (phosphatidylinositol glycan anchor biosynthesis class M)
- PIGN (phosphatidylinositol glycan anchor biosynthesis class N)
- PIGO (phosphatidylinositol glycan anchor biosynthesis class O)
- PIGP (phosphatidylinositol glycan anchor biosynthesis class P)
- PIGQ (phosphatidylinositol glycan anchor biosynthesis class Q)
- PIGS (phosphatidylinositol glycan anchor biosynthesis class S)
- PIGT (phosphatidylinositol glycan anchor biosynthesis class T)
- PIGU (phosphatidylinositol glycan anchor biosynthesis class U)
- PIGV (phosphatidylinositol glycan anchor biosynthesis class V)
- PIGW (phosphatidylinositol glycan anchor biosynthesis class W)
- PIGX (phosphatidylinositol glycan anchor biosynthesis class X)
- PIGY (phosphatidylinositol glycan anchor biosynthesis class Y)
- PIGZ (phosphatidylinositol glycan anchor biosynthesis class Z (Gwada blood group))
- PLEKHA8 (pleckstrin homology domain containing A8)
- PLEKHA8P1 (pleckstrin homology domain containing A8 pseudogene 1)

Set: Ganglioside GT2 (d18:0/26:0)
Link: http://www.hmdb.ca/metabolites/HMDB12035
